Gene set: Idiopathic myopathy
Species: Homo sapiens
Database: Enrichr library Rare Diseases AutoRIF Gene Lists
Set type: genes associated with a disease
Resource: https://amp.pharm.mssm.edu/geneshot/

Genes (170):
AARS1 ABCC6 ACR ADAMTS13 ADM AMH ANG APOE BAD BAX BCL2 BCR BLK BOLL C3 C5 C6 CAD CAPN3 CAST CAV3 CCL2 CCL21 CCL3 CCL4
CCL5 CCR1 CCR2 CCR5 CD14 CD207 CD274 CD28 CD4 CD40 CD44 CD68 CD80 CD86 CEACAM5 CHD4 CIC CIT CMAS CRP CXCL10 CXCL12 CXCL13 CXCL9 CXCR3
CXCR4 DMD DMPK DYSF EMB EXOSC10 FAS FOXP3 GAA GAL GAN GCA GNE GPI HLA-A HLA-B HLA-C HLA-DPB1 HLA-DQA1 HLA-DQB1 HLA-DRA HLA-DRB1 HMGB1 HMGCR HP
HSPA1A HSPA1B ICAM1 ICOS IFIH1 IGF1 IGFBP3 IL10 IL15 IL17A IL17C IL18 IL1RN IL6 ITCH KIN KIT KL KY LMNA MAL MBP MIP MLH1 MLH3
MOK MORC3 MOS MSC MSH2 MSH3 MSH6 MSN MTM1 MUC1 MX1 MYH7 NAPB NAV1 NMS NOS3 NT5C1A PAH PALM PGP PIP PLCL1 PMS1 PMS2 POLE
POLG PRKN PTGS2 PTPN22 RELA RETN RHO RIOX2 RO60 RYR1 RYR2 RYR3 S100A12 S100A4 SAE1 SCD SLA SLC2A1 SMTN SQSTM1 SRI SSB STAT1 STAT4 TAFAZZIN
TG THBS1 TLR2 TLR3 TLR4 TLR9 TNF TNFRSF11A TNFRSF11B TNFSF11 TNFSF13B TRAF6 TRIM33 TRIO UBE2L3 UCN2 VCP VIP XRCC5 XRCC6
